# Forced expiratory volume in 1-second (predicted) 20153 raw

Organism: Homo sapiens
Source: Enrichr library UK Biobank GWAS v1
Set type: genes mapped to variants associated with a trait
Resource: https://www.ukbiobank.ac.uk/tag/gwas/

Genes (462):
ACAN, ACBD4, ACSS2, ADAM28, ADAMTS10, ADAMTS17, ADAMTS19, ADAMTS3, ADAMTSL3, ADGRG6, AFAP1, AFG1L, AHCY, AKR1C1, AKR1C2, ALDH3B2, AMZ1, AOPEP, AP3B1, AP3D1, APOBEC3H, ARID1B, ARMCX2, ARRDC2, ATAD5,
ATF7IP, ATP5MC1, ATP7A, ATXN10, AXIN2, BCKDHB, BCL2L2, BCL6, BCL7A, BLTP3A, BMP2, BMP6, BOC, BOD1, BOK, BRWD3, C14orf39, C17orf67, C2CD4A, CABLES1, CACNA1D, CADM4, CASKIN1, CATSPER3, CBFA2T2,
CCDC3, CCDC88A, CCDC91, CCN3, CCND1, CCND2, CCND3, CD79B, CDC14B, CDC16, CDC25A, CDC42BPA, CDC42EP3, CDK6, CELF1, CENPW, CEP120, CFAP299, CHCHD7, CHD8, CHFR, CHRNB1, CHSY1, CIAO3, CLIC4,
CLXN, CMIP, COL11A1, COL4A6, COL8A1, COL9A2, COX14, CPZ, CREB5, CRIM1, CS, CSGALNACT1, CSHL1, CSTF2T, CTDSP1, CTU2, CXorf66, CYP19A1, CYS1, CYTL1, DCST1, DDX27, DELEC1, DIP2B, DIPK2B,
DIRC3, DIS3L2, DLC1, DLEU1, DLEU7, DLG5, DMRTA2, DNAJB4, DNM3, DNMT3A, DOCK10, DOCK3, DOT1L, DRAM1, DSE, DYM, E2F1, E2F7, ECE1, EFCAB5, EFEMP1, EIF2AK3, EIF2B4, ELF4, ELOVL4,
EML4, EPB41L2, EPHB1, EPS15, ERC1, ESR1, ETV6, FAAH2, FAF1, FAM124B, FBLN2, FBN1, FBXO4, FBXW11, FER, FGF16, FGFBP3, FILIP1, FLI1, FN1, FNDC3B, FOXO1, FRS2, FUBP3, GATAD2A,
GDF5, GFI1, GFPT2, GH1, GHR, GHSR, GIGYF2, GLCCI1, GLI2, GNA12, GOLPH3L, GPC5, GPR19, GRB10, GRK5, GSDMC, H1-10, H2BC6, H4C12, HABP4, HEMK1, HEXIM1, HHIP, HLA-B, HLA-DRA,
HMGA1, HMGA2, HORMAD2, IBSP, ID4, IGF1, IGF1R, IGF2BP2, IGF2BP3, IGFBP4, IHH, IHO1, IL17RC, IL34, ILRUN, IMP3, INPP5B, INPP5E, INS-IGF2, INSR, IP6K1, IRS1, ITCH, ITGB8, ITM2A,
ITPR3, JAZF1, JHY, KANSL3, KCNH2, KCNJ12, KCNJ15, KCNJ2, KCNQ1, KCTD19, KCTD9, KDM2A, KDM4B, KIF1B, KLHL29, KNTC1, KYAT3, L3MBTL3, LAMA2, LAMC1, LATS2, LCORL, LIN28A, LIN28B, LINC02872,
LINC02875, LOXL1, LOXL2, LRCH1, LRP4, LRP5, LTBP1, LTBP2, MADD, MAFB, MAGEE1, MAGEH1, MANEAL, MAP7D2, MAPKAPK3, MAPRE1, MARK3, MATN3, MAU2, MAX, MC4R, MCMBP, MED13L, MEF2C, METTL1,
METTL8, MFAP2, MICAL1, MIMS2, MKLN1, MKX, MN1, MRTFB, MSL2, MTCH2, MTMR11, NABP2, NCKIPSD, NCOA1, NCOR2, NDRG3, NEXMIF, NFATC4, NFE2L3, NFIC, NIPBL, NKX2-1, NOS3, NOSTRIN, NPR3,
NSD1, NSRP1, NT5C2, NUCLEOLIN, NUMB, OGFRL1, OR12D2, OR14J1, OTUD4, OTUD7B, P2RY10, P4HA2, PACS1, PAPPA, PAPPA2, PARP6, PCBP3, PCGF5, PCSK5, PDE11A, PDE3A, PDE8A, PDIA4, PELI3, PEX2,
PI15, PIP4K2B, PITPNM2, PITX1, PKN2, PLAC1, PLAG1, PLEC, PLEKHA1, PLPP1, PMAIP1, PMCH, PML, POLR1F, POLR1H, POLR2A, PPARD, PPIF, PPM1A, PPM1B, PPP1R10, PPP6R3, PRKG1, PRKG2, PRSS16,
PRTFDC1, PRUNE1, PTCH1, PTP4A2, PTPDC1, PTPN13, PTPN14, PTPRG, PTPRJ, QKI, QNG1, QSOX2, RAB28, RAB33A, RAD54L2, RBL2, RFT1, RILPL2, RLIM, RPLP1, RTL3, RYBP, SART1, SCAND1, SCAND3,
SCMH1, SERPINA1, SERPINE2, SERPINF1, SERPINH1, SETD2, SEZ6, SFMBT2, SH3BGRL, SH3PXD2A, SIX1, SKI, SLBP, SLC11A1, SLC12A2, SLC16A9, SLC1A7, SLC22A3, SLC22A4, SLC22A5, SLC25A5, SLC26A8, SLC30A10, SLC35G2, SLC38A9,
SLC39A8, SLC68A1, SLF2, SLIT3, SMAD3, SMOC1, SMOC2, SMOX, SMURF2, SNF8, SNRPC, SOCS2, SOCS5, SOX5, SP3, SPAG17, SPIN1, SPIN3, SPSB1, SPTBN2, SRRM2, SSH2, SSH3, SSTR2, STC2,
SUFU, SUPT3H, TARS1, TARS2, TASOR, TBX15, TBX22, TEAD1, TENT5A, TET1, TET2, TGFB2, TGFBR3, TIMP3, TLCD5, TLE3, TMED7, TMEM38B, TP53INP2, TREH, TRIB1, TRIM13, TRIM27, TRIP11, TSEN15,
TTC28, TTK, TTLL5, TUT7, UBE3D, UBN1, UBQLN2, UQCC5, USP7, VEPH1, VGLL2, VILL, WDR1, WDR26, WNT4, WWP2, XRCC6, ZBTB12, ZBTB38, ZBTB4, ZCCHC24, ZFAT, ZFP1, ZHX2, ZNF169,
ZNF322, ZNF346, ZNF408, ZNF462, ZNF521, ZNF585A, ZNF628, ZNF638, ZNF678, ZNF697, ZNFX1, ZSCAN2
